# NFYC (nuclear transcription factor Y subunit gamma)

Organism: Homo sapiens
Source: ChEA3 tissue library, lung
Content: genes co-expressed with the factor in samples of this tissue

Co-expressed genes (300):
CDK5RAP1, TNPO3, PTP4A2, HNRNPA1P67, YBX1P3, RBMX2P3, ACTL11P, SYTL4, EIF1, KLHL27, RP11-310N16.1, CAMKMT, RP11-96C23.11, TCHP, LCA5L, VDAC1P4, ADRA1A, FAM209B, RP11-481K16.2, VDAC3, RPL23AP2, SPRYD7, AGAP12P, JRK, CASP16P,
SMARCAL1, FKBP14, ZSCAN25, C8orf48, FAAP20, A4GALT, AIRIM, RPL23AP57, RP11-64B16.2, MTATP6P27, LYPD5, FTLP6, TVP23B, RNASEH1, OLFM2, USP9YP4, KLHL20, RP3-340B19.2, CSNK1E, ZNF622, SGTB, RIT1, ATP5IF1, GMCL1, TSR2,
TARS3, PIF1, TOP6BL, RP11-80H18.3, MAGI2, RPS11P6, HNRNPR, NKIRAS2, L3MBTL2, IRF2, PHOX2A, ZBED11, ZGRF1, POU6F1, ZRANB3, E2F2, TBPL1, VPS33A, FAM161B, FAM78A, SLC10A3, MSI1, RPS13P2, C8orf58, METTL22,
NKIRAS1, RP11-208P4.1, PCIF1, FAM110A, CDK11A, KLK2, OLA1P3, RP11-624J6.2, AC019109.1, DUSP28, ZC4H2, MYOZ3, EDF1, CEACAM8, TMEM222, TMEM53, TVP23C, ACAD8, GALK1, ZNF230, GSTK1, ATP1B4, ADHFE1, ADARB2, PRR13P5,
SERBP1P5, LUC7L2, DIS3L, MIIP, RP11-567M21.3, PDE1B, RAD9A, LRRC49, LA16C-431H6.6, GLCCI1, TMEM39B, ARHGDIB, CNPPD1, SNRNP27, TRADD, UBAP2, APC2, RPA2, TUFM, RFX1, FTLP2, ZNF586, UCP2, SCP2, CENPK,
FPGT, OGG1, SCRG1, MTND4P24, ARL6IP6, CA13, IFT25, MRPL46, SIRAL1, KYAT1, DEDD, DIPK1A, PEF1, RPIA, SVBP, MOSPD3, HENMT1, SLC35H1, PSMB10, UQCRH, TECR, CNPY3, PMVK, LCN12, PANO1,
STX18, VSIR, MOB3A, FCHO1, ATP1B3, MIF4GD, EIF2B4, ING4, RNGTT, PPCS, CDON, ZFAND2B, AIP, POMP, PIN1, STXBP2, GUSB, SLC66A1, AGTRAP, RP5-961K14.2, ARAF, BOLA2, DAZAP2, SSU72, C1orf174,
DPM2, SAP18, FXYD5, PPP1R11, RNPS1, LINC00933, SLC35A4, GPR19, SP2, FAAP24, VPS28, BIN2, DAXX, UFSP2, LPAR5, SRSF12, SLC39A3, SNUPN, MAPRE2, TPM3, ARF5, NDUFAF3, ABHD14B, PPP1CA, PYM1,
CD37, SUSD3, EMP3, DOK1, BORCS6, SLC25A17, GPSM3, RGS19, MFNG, CRYGS, FERMT3, SIRT7, CCL5, NDUFA1, OSTF1, TOE1, COPS3, AC016549.1, PRICKLE3, SNRNP40, R3HDM4, ATG7, ATXN7L2, PRPF6, BLOC1S1,
C1orf167, PAXX, C9orf78, HSPE1P10, LAT, USP39, UBE2L6, GET4, CAP1, SPSB3, PDCD10, STK4, GFUS, ARPC1B, GATA3, RNF34, PTPN18, TAGLN2, COX20, RP11-449H3.3, SNRPG, DAMA-236L13.20, CTRL, WRAP73, RP11-196G11.1,
GPX4, ACYP1, UBL7, WASHC3, NSUN6, CIDEB, ZNF775, CD58, RALY, FYB1, MLX, TRAPPC1, PTPN6, COMMD3, ACD, BACC1, RNASEK, SLC36A3, LCN15, TIPE2, USP20, BCKDK, NAPA, AL078584.1, NME3,
ZDHHC12, TREX1, B3GALT4, ZNF433, ORAI1, JAK3, BST1, MRI1, CTSW, WBP11, FAM220A, DUSP11, NEIL2, MRPS18B, TBC1D22A, RNF5, CCND3, GMFG, CARD16, MAPK1IP1L, EAF2, GEMIN8, STMP1, RAB33A, CTNNBL1
